GO term: C21-steroid hormone metabolic process
Species: Rattus norvegicus
Database: Gene Ontology annotations
Description: The chemical reactions and pathways involving C21-steroid hormones, steroid compounds containing 21 carbons which function as hormones.
Identifier: GO:0008207
Synonyms: C21-steroid hormone metabolism
Parent terms: is a steroid metabolic process; is a hormone metabolic process
Child terms with annotated genes: C21-steroid hormone biosynthetic process (14); C21-steroid hormone catabolic process (1); aldosterone metabolic process (7); progesterone metabolic process (19)
Aspect: biological process
Evidence codes: IBA biological aspect of ancestor; IEA electronic annotation; IMP mutant phenotype; ISO sequence orthology; ISS sequence or structural similarity

Genes annotated directly (4):
- Akr1d1 (aldo-keto reductase family 1, member D1): involved in, ISO
- Cyp11a1 (cytochrome P450, family 11, subfamily a, polypeptide 1): involved in, IEA
- Cyp2d4 (cytochrome P450, family 2, subfamily d, polypeptide 4): involved in, IMP PMID:14563706
- Hsd17b10 (hydroxysteroid (17-beta) dehydrogenase 10): involved in, ISS; ISO

Genes annotated directly: involved in, IBA; IEA (4):
- Hsd3b1 (hydroxy-delta-5-steroid dehydrogenase, 3 beta- and steroid delta-isomerase 1)
- Hsd3b2 (hydroxy-delta-5-steroid dehydrogenase, 3 beta- and steroid delta-isomerase 2)
- Hsd3b3 (hydroxy-delta-5-steroid dehydrogenase, 3 beta- and steroid delta-isomerase 3)
- Hsd3b5 (hydroxy-delta-5-steroid dehydrogenase, 3 beta- and steroid delta-isomerase 5)

Further genes annotated to more specific terms (27):
Afp, Akr1c1, Akr1c12, Akr1c12l1, Akr1c13, Akr1c14, Akr1c19, Akr1c2, Akr1c3, Cacna1h, Cyp11b1, Cyp11b2, Cyp11b2l1, Cyp11b3, Cyp17a1, Cyp21a1, Cyp27a1, Cyp46a1, Dhrs9, Ednrb, Scnn1b, Scp2, Srd5a1, Star, Stard3,
Stat5b, Tspo
